# Affective Disorders, Psychotic

Organism: Homo sapiens
Source: Enrichr library PhenGenI Association 2021
Set type: genes mapped to variants associated with a trait
Resource: https://www.ncbi.nlm.nih.gov/gap/phegeni

Genes (37):
ADAM12, ATP5MC2P2, BCL2L1, BMP7, CCDC197, CDH6, EDN1, EEF2KMT, GVINP2, HIVEP1, IL17REL, LIG4, LOC101927172, MAP10, MIR3169, MIR4506, MLLT1, MYLK2, NALF1-IT1, OR2AG2, PCDH20, PCMTD1, PCNPP2, PGBD3P1, RARB,
RBFOX1, RPL18P1, RPL19P11, RUNX1T1, S1PR3, SIPA1L2, SOX5, ST18, SUPT3H, TAFA2, TPX2, TTLL8
